# Airway Epithelial Cells

Organism: Homo sapiens
Source: Enrichr library PanglaoDB Augmented 2021
Set type: marker genes of a cell type
Resource: https://panglaodb.se/

Genes (103):
ADH1C ADH7 AGR3 AQP1 AQP5 ARHGEF37 AZGP1 BICDL2 BPIFA1 BPIFB1 C11orf97 C1orf116 C1orf210 C1orf87 CALML3 CAPN13 CBLC CD164L2 CDC50B CDH1 CEACAM6 CFTR CIMIP1 CLCA4 CLDN8
CP CWH43 CXCL17 CYP2A13 CYP2B7P CYP2C18 CYP4B1 CYP4F12 DUOX1 DUOX2 DUOXA1 EHF ELF3 ERBB3 EXPH5 FAM3D FMO2 FMO3 FMO6P FUT2 FUT3 FXYD3 GGT6 GJB4 GRHL2
GSTA1 GSTA2 IL20RA IL33 IRF6 KLK11 KRT4 LCN2 MAP3K19 MPZL2 MS4A8 MSMB MUC15 MUC20 MUC4 MYH14 PIGR PLEKHS1 POF1B PPL PROM2 PRSS8 S100A14 SACK1F SCGB1A1
SCGB2A1 SCNN1B SDR16C5 SEC14L3 SERPINB11 SERPINB13 SERPINB3 SLC34A2 SLC44A4 SLC5A1 SLC5A8 SLC6A14 SLPI SRD5A2 ST6GALNAC1 STOML3 TEKT1 TMC4 TMEM125 TMPRSS2 TMPRSS4 TRIM29 VTCN1 VWA2 WFDC2
WFDC6 ZBTB7C ZNF750
